Set: esophageal carcinoma
Species: Homo sapiens
Database: Harmonizome dataset GAD Gene-Disease Associations
Description: Tumors or cancer of the ESOPHAGUS. (Experimental Factor Ontology, EFO_0002916)
Set type: disease
Association: gene-disease associations curated from genetic association studies
Measurement: genetic association by data aggregation from genome-wide association and other genetic association studies

Genes (7):
- CYP1A1 (cytochrome P450 family 1 subfamily A member 1)
- EPHX1 (epoxide hydrolase 1)
- GSTM1 (glutathione S-transferase mu 1)
- GSTP1 (glutathione S-transferase pi 1)
- GSTT1 (glutathione S-transferase theta 1)
- HLA-A (major histocompatibility complex, class I, A)
- HLA-B (major histocompatibility complex, class I, B)
